decreased cellular phosphoenolpyruvate level
Schizosaccharomyces pombe, PomBase single-locus phenotype annotations

A cell phenotype observed in the vegetative growth phase of the life cycle in which the amount of phosphoenolpyruvate measured in the cell is lower than normal.

Identifier: FYPO:0007365
Synonyms: decreased cellular PEP level; decreased cellular phosphoenolpyruvate level during vegetative growth; decreased level of phosphoenolpyruvate in cell; reduced cellular phosphoenolpyruvate level
Parent terms: is a decreased level of substance in cell during vegetative growth

Genes whose perturbation gives this phenotype (1):
- pyk1 (pyruvate kinase): pyk1-T343A (amino_acid_mutation, Not assayed or wild type, Substance quantification) PMID:32319721
